Organism: Homo sapiens
Source: Harmonizome dataset Reactome Pathways 2024
Set type: pathway
Association: protein-pathway associations from curated pathways
Measurement: association by literature curation

Genes (2029):
CDC50A, AMPD3, IL2, DEFA3, IKBKG, CAB39, COMMD9, A1BG, ITPR2, VAPA, RAB10, DEFB130B, DGAT1, EIF2S2, NPM1, EIF4E2, PPP3CB, STX1A, TRIM22, CD99, MAP2K4, NUP58, BCL2L11, DCAF1, IFNA1,
ANAPC10, FCN2, POLR2F, CDC34, ITGAL, IL31RA, EIF2S3, FOXO1, APAF1, TMBIM1, MGRN1, MUC21, LILRB3, CXCL1, NUP160, RHOG, LCN2, TRAPPC1, TRIM2, RAB6A, CD40, ARSB, SH2D1B, STAT6, CD1C,
OAS3, RNASE2, BRI3, NLRC5, VRK3, ASB8, CD1A, PTPN5, PYCARD, TRIM35, AP1S3, SLCO4C1, SIGLEC8, PDXK, RAP1B, NOS3, CD4, PYGB, UBE2L3, CDC26, KIF2C, CD300LB, TNFRSF12A, QPCT, AGA,
RAB18, IL34, ACLY, VAV1, HK3, PRL, CLEC2B, FADD, PRKRA, ICAM2, RNF213, IFNL3, JAK1, FBXO32, UBE3A, CSTB, PIK3AP1, LRR1, DEFB124, DCTN6, TRIM3, CR1, ATG7, PANX1, LILRA2,
NFKB1, TRAF7, WIPF2, PSMB7, TCP1, DDX41, HSPA8, NLRP1, UBE2N, CD47, EIF4A3, PROS1, NKIRAS1, TRAIP, PLA2G6, IL3RA, WSB1, HSPA9, KIR2DL4, DEFB112, FAF2, ELMO2, ADAM10, IFIH1, DNM2,
CD200, STAT4, PTPN22, S100B, SEC24A, SLC2A3, PDCD1LG2, ADAM17, IL22RA1, BRWD1, CNTF, RCHY1, MGST1, MRC1, VAMP7, CUL1, IL4, NEDD4L, CSNK2B, POM121, ATOX1, LGMN, IFNA21, CLTC, ATP6V0A1,
CD300LF, SH2B3, MANBA, PLCG1, ALPK1, PAG1, KIF5C, SEC24C, PFKL, NUP210, FGR, MYO1C, GPI, EGR1, NHLRC3, BTBD1, ERAP2, PSEN1, GLB1, UBE2J2, ATP6V1G2, IL13, SFTPA1, UBA1, IFNAR2,
UBA7, CLU, SLAMF7, FCGR3A, KIF5A, ZAP70, DEFB136, RAC1, CREBBP, SOS2, PRKN, RASGRP4, RNF19B, PDE12, TARM1, MMP8, ICAM4, TMEM63A, EDA, TTR, UBE2U, KIF3B, TUBA4B, RAF1, ECSIT,
CD200R1, FBXL16, GBP2, MS4A3, SFTPD, CRP, CLEC10A, CEACAM8, CPNE1, TRIM14, SP100, PPM1B, SH3KBP1, RAB37, TNF, CFD, ANAPC7, TUBB3, IRF5, DSG1, IL21R, SPSB2, ZNRF1, MUC4, NOS2,
MAPK13, UBE2Q2, CDKN1A, IKBKE, AP1M2, IL20RB, COLEC12, DNM3, CSF1R, KIF26A, CYBB, CDK1, KLRB1, DEFB128, NLRC3, GALNS, DCTN5, CD44, BLNK, POLR1C, PVR, UBE2G1, TBC1D10C, LRRC14, CD36,
APRT, SYK, ITGB1, MAP3K7, PTPN18, IL10, CYFIP1, IRF3, DEFB107A, PIM1, PILRB, DHX58, IRF8, OPTN, ATP6V1C2, LILRA1, CRCP, CTNNB1, TAP2, TNFSF13B, PDAP1, HLA-DPA1, HLA-DRB4, DEFB113, NFKBIA,
ENAH, GLMN, CD40LG, CD34, PPIE, FCAR, RPS27A, DHX36, AP2M1, DDOST, CLEC4A, PGLYRP2, DEFA5, CRISP3, MUC12, CLEC6A, RAB9B, C1QC, RAPGEF3, PTPRJ, IL15, SERPINA3, NKIRAS2, NFAM1, SIRPB1,
PGLYRP3, MUC20, PKP1, RNASE6, ATP6V1H, CNPY3, LIFR, UBE2R2, TRIM29, DDX3X, MUC2, CCL5, KLRC2, TUBA3E, ICOS, PSMA7, KLHL42, HGF, BIRC3, ACTB, PRKACB, CEP290, JAK2, C8A, GPR84,
ABL1, KBTBD8, BIRC5, MUC6, COPB1, C5, CUL7, ACTR1B, PSMB2, RAB24, DPP7, KIF3C, FRMPD3, AP2A1, DEFB127, SIKE1, NCF2, PTPN7, TREM2, TUBA8, SEMG1, LTBR, NEU1, CSK, ITLN1,
SELL, DUSP4, TXNIP, C5AR2, GBP7, MCEMP1, RAB7A, GAA, KPNA5, C6orf120, IL21, GM2A, UNC13D, DSC1, PRG3, CASP8, CD300C, KBTBD13, AKT1, IQGAP1, CLEC4D, TYROBP, S1PR1, MAPK8, HLA-DRB5,
ZEB1, FBXO30, NFASC, GSDMD, IL22, SEC61G, CTSZ, TRIM11, SURF4, AP1G1, MADCAM1, UBE2I, HLA-G, LGALS3, MAPK9, CFHR3, HSPA2, ITGAM, MUC3B, VEGFA, ILF2, C8B, EIF4A1, TNFRSF8, SOCS3,
TNFRSF13C, BTN2A1, NLRP4, CLTA, CBL, UBE3C, RBX1, PTGES2, PRSS2, CD74, RAPGEF4, FOS, HRNR, MASP1, ZBP1, FCN1, TRIM50, TKFC, CR2, PLD4, CTSD, IL6R, CASP2, TLR10, TALDO1,
IL12B, HSPA1B, CCR6, PSMD1, LILRB4, FSCN1, TRIM17, ADAR, GAB2, ADGRE3, BRK1, FLG2, NUP205, ELOB, FBXO9, NUP50, PSMC6, MUC1, SUGT1, BPIFB2, MASP2, COLEC11, SIAH1, DBNL, CAP1,
VAMP2, FYN, CYLD, BCL2, KIF2B, IL2RB, UBE2K, EEA1, LCP2, CTSA, TPR, HLA-DQB1, FBXL19, MUC5AC, THOC5, UBE3B, BPI, ADRM1, TRIM37, CARD9, TRIM4, FANCF, NCR3LG1, ARPC3, ATP7A,
HP, DCTN2, LILRB5, RNASE8, DEFB130A, RAG2, LTA, KIF4A, CFHR4, HACE1, ITPR3, C4B, GNL3, PIK3CB, MAPK1, SPHK1, CD247, MAP2K7, CRLF1, STAT5A, IL12RB1, CFHR2, DEFB135, IFNL1, ASB10,
RAB4B, HLA-DQA1, PDIA3, SMURF2, S100A8, ALOX15, EIF4A2, PRKCB, PLD2, CD209, MRE11, CD3G, KLC3, WWP1, ITCH, IFI6, TWIST1, CAMK2B, TRIM31, SIGLEC6, UBE2C, VCP, TRIM32, RNF14, IMPDH2,
ASB16, MICB, RICTOR, MUC5B, FBXL22, PELI2, XRCC6, AAMP, AZU1, KLRF1, RAB3A, PIK3R4, LPCAT1, N4BP1, UBE2A, DEFB119, C6, RSAD2, KPNA2, ULBP1, ALDH3B1, UBA6, MMP2, DEFB118, BIRC2,
CD177, JUP, GUSB, ERAP1, GNS, PSMC1, KLC4, SNAP29, FBXW11, IL36A, MAVS, KLC1, MAN2B1, ZBTB16, PECAM1, KIR3DS1, FN1, OSCAR, IRS1, OLR1, TREML1, CD79B, APEH, ATP6V0E1, RNF123,
DYNC1I2, FOLR3, LPO, RNF216, RLIM, ATP6V1C1, C1S, P2RX7, KCTD7, OSM, NUP98, GCA, HECTD2, PCBP2, IL22RA2, NFKBIE, GGH, CCR2, SNCA, AGER, ULBP3, IRF6, NANOG, YES1, BAIAP2,
FPR1, AOC1, PSMA2, RAB3D, FKBP1A, CCL2, S100A12, CFH, IL16, LGALS9, PRLR, BECN1, BST2, IL17F, ICAM3, NUP133, XRCC5, KIF5B, UBE2M, UFL1, RORA, FBXO17, MBL2, FGL2, INPP5D,
CCL3L1, CD300LG, CFP, SEC61A2, RBCK1, RACGAP1, CEACAM3, HLA-C, HLA-DQB2, TREML4, HRAS, YBX1, RNF126, PRKACA, LILRA4, TRIM5, RELB, FBXL20, RPS6KA2, CDK13, HLA-DMB, MAPK12, SPTBN2, MAP3K8, MMP1,
CFL1, CTF1, IL7, IL1RN, LAMTOR3, SMAD3, FCGR2A, DUSP6, SPSB1, IL18RAP, RNF144B, HSPA5, ACTR3, IFI35, ATP6V1G3, IFIT3, RAP1GAP2, DEFB121, ALDOA, IFNGR2, HGSNAT, FBXW4, PTPN23, EP300, FBXL12,
ARG1, CASP4, RNF111, POLR3C, DEGS1, NCF1, WIPF3, KLHL25, DCTN4, TUBB, IL7R, ATP6V0D2, PPP2R5D, ATG12, SDCBP, RNF130, PLAU, KLHL5, TRAF6, LAIR2, RAE1, GNLY, UNC93B1, TRAF2, PRKCD,
ICOSLG, IFNLR1, RASGRP1, PAK3, CCR5, CYFIP2, IL12A, SLAMF6, CMTM6, CD86, NCR2, SIGIRR, HUWE1, C4A, UNKL, DEFB115, CBLL2, NUP155, ATP11A, TMEM179B, CFB, DAPP1, COTL1, PGLYRP4, TNFRSF17,
SIGLEC7, CUL3, AGL, IL33R, RIPK2, BTN2A2, GATA3, CTSB, BPIFB4, CUL5, CHIT1, ELANE, LRSAM1, NCAM1, PA2G4, UBR2, SIGLEC15, ITGAV, B2M, KEAP1, OLFM4, KPNA1, CCT2, FTL, PSMB8,
ADAM8, CDC16, TIFA, TIMP1, LOC102723407, TNFSF18, RNF135, LAMP2, LTN1, OAS2, POLR2K, MS4A2, HSPA1A, MNDA, SIGLEC12, FUCA1, DEFB134, FGB, EIF2AK2, MEFV, ATP11B, ELK1, LAMP1, RNF182, KPNA7,
POLR3H, PTK2, DEFA1, DNM1, GRB10, RAPGEF1, CASP3, SH2B1, PAK1, CASP10, ABCA13, TBK1, DEFB1, SAA1, DNAJC3, FANCE, TNFRSF25, LRRC41, HSP90AA1, GH1, AHCYL1, TNFRSF14, CD14, CCND1, POLR1D,
TICAM2, IL1R2, POMC, FBXW12, PPP2CB, MMP9, VASP, AP2B1, UBE2V1, ANPEP, IL17RB, SIAH2, PSMD2, LTB, SLC2A5, KPNA4, PTPN14, IFNA2, NFATC1, TNFRSF1A, ANAPC2, WASL, OSBPL1A, MAP2K6, GLA,
PLPP5, IL25, FGA, PLD1, HIF1A, LTF, FBXO2, THEM4, RIGI, TAB3, COL1A1, NFKB2, C1R, HERC1, LILRB1, SLC15A4, IFI16, IST1, SMURF1, IL1R1, H3C15, KIR2DL2, DEFB126, IL19, CKAP4,
RNF41, ITPR1, TLR8, NCK1, LEAP2, IL24, DEFB105A, RAP1GAP, CAND1, NCKIPSD, PELI1, FANCC, RNF25, PTPN4, IFNAR1, PI3, ITGAX, KLHL9, IGLL5, TNFSF8, HECTD3, SERPINB6, HLA-DMA, ARHGAP45, PPP2CA,
SH3RF1, SOCS1, PIAS1, COLEC10, FOXO3, HMOX2, SEH1L, CRISPLD2, SEC31A, POLR3G, TNFSF15, FBXL13, RNF6, NFATC2, ATP6V1E2, IRAG2, AP1M1, HNRNPDL, SERPING1, PSMD7, CSH1, TNIP2, NLRC4, ANO6, CD19,
MAPT, CLEC4E, KIR2DS1, TANK, NCF4, MLEC, PTPN1, CD27, VCAM1, SPSB4, UBC, CCL11, ARF1, CDKN1B, PTPN20, PPP3R1, MYD88, ATP6V1E1, C4BPB, KIF22, MUC16, PRR5, CANT1, IFNL2, RAB5C,
IL18BP, TAPBP, YWHAB, HERC5, PJA1, LONRF1, GLIPR1, RNF114, FLT3LG, JUN, ATP6V1D, MX2, UBB, CD22, KIF15, DYNC1LI1, MPO, PPP2R5E, CD3D, SEC61B, UBE2S, HECW2, ARPC5, TUBB2B, PSMB5,
ACTR10, MVP, UBE3D, ATF2, YWHAZ, GBP5, CNTFR, CTSG, IL2RG, IL20, ATP6V0A4, CSF1, TXN, SMAD7, NDUFC2, TRIM45, SEC23A, TRAT1, PITPNA, ORAI2, P4HB, MSN, PPIA, CAMK2G, NRAS,
ACTR2, IL1B, FGF2, PRCP, EIF4G2, ACTR1A, CAMK2A, CD80, HSPA6, FANCM, DTX3L, BOLA2, TNFRSF18, CD59, UBE2F, ATP8A1, DEFB4A, FBXO41, XAF1, KLHL22, CD53, TXNDC5, FANCB, TAB1, ARIH2,
TRIM69, CSF3R, CTSC, RNF125, RIPK1, BLMH, CDC20, C8G, TRIM9, AGPAT2, C2, MAP3K14, GMFG, CD46, GYG1, MME, PSMB1, JUNB, ABI1, GH2, DYNC1H1, DEFB131A, LMNB1, COL3A1, ANAPC4,
ELOC, IL9R, SLC44A2, EIF4E, CD300E, PTK2B, NLRX1, PRKCSH, LTA4H, DOCK1, CFI, OPRM1, TUBA1A, SIGLEC11, FPR2, TNFRSF13B, CAMP, FGG, KLRD1, GRN, IL32, BCAP31, FCER1G, MAP3K3, CDC42,
PDCD1, CD58, TCIRG1, CXCR2, FUCA2, CD180, CD1B, DUSP7, MKRN1, RNF220, ABI2, B4GALT1, MT2A, SOD2, ENPP4, IMPDH1, CA1, CENPE, MYO10, CD274, CPN1, IL13RA1, ARMC8, MCL1, FBXO15,
LAG3, IRAK2, BTNL9, VIM, PSMD12, MUC3A, RHOA, CXCL10, TRIM6, ARPC4, RHOF, IFITM3, IL1RAPL1, ARPC1A, IL1RAP, OSTF1, RO60, S100A9, RAP1A, C5AR1, CNN2, ASAH1, TNFSF12, CD300LD, PTGS2,
CEACAM6, UBAC1, MYLIP, SYNGR1, KLC2, FCGR3B, RAB44, GSDME, HMGB1, CCNF, IFIT1, POM121C, ALDOC, IL5RA, HTN3, VAT1, FCN3, TUBB1, C1orf35, TRIM26, PRG2, S100A7, PTEN, SEC61A1, IL38,
PSMC3, HERC6, UBE2Z, CTLA4, NUP62, USP18, FBXL4, IL27RA, FBXO40, VNN1, TLR3, HLA-DRB3, ARPC1B, PTPRZ1, ARHGAP9, IL11RA, UBA3, UBE2V2, MYH2, VAMP3, AP2A2, HCST, KIR2DS5, ALOX5, CDH1,
IRF7, NECTIN2, GRB2, ILF3, MUC19, NCSTN, ICAM5, SRP14, POLR2H, PPP2R5C, BTBD6, AP1B1, NCKAP1, ATP6V0E2, PLEKHO2, XDH, CRK, TRAF3, TRIM10, BLK, CPNE3, AP1S1, PGRMC1, UBE2B, CREB1,
ASB2, CPN2, IL4R, THOP1, DYNC1I1, IGL, ASB6, CRKL, PSMC4, IL9, SIPA1, TMC6, IRF9, FBXL5, HEBP2, S100A11, NF2, BCL6, SDC1, NPC2, BTK, OTUD5, PSMA1, LAMTOR2, TRIM25,
ASB4, MYH9, IL27, CTSF, TLR7, BPIFA2, PPP3CA, ITGB5, TLR6, TSLP, TLR9, RHOU, MUC15, UBE2D4, KLRK1, GSTP1, RAP2C, IFNA16, LNX1, KLRG1, FBXO4, FYB1, LAMTOR1, RPLP0, PRKACG,
MUC17, CYB5R3, RBSN, ORM2, CRACR2A, TRIP12, SERPINB2, RPS6KA5, PRDX4, ICAM1, ATP6V0C, KIR3DL2, EVL, CD8B, IL20RA, DYNLT1, EIF4E3, KIF18A, KLHL11, PTPRN2, SAMHD1, SHC1, TAX1BP1, IL17A, FANCA,
FBXW8, HERC2, FBXW9, CARD11, RNF4, CLEC4C, TRIM63, APP, CD8A, IL36B, PJA2, POLR3GL, PIK3R1, CTSE, TAP1, MIB2, AKT2, CGAS, CFHR5, TNFRSF9, DCTN3, ANAPC5, FBXW5, SMARCA4, MAGT1,
ATG5, CIITA, RAG1, KPNB1, C1QA, PILRA, IL17C, MYO5A, SH2D1A, ANAPC13, CD160, ACAA1, WAS, SKP2, CXCR1, PGAM1, NUP42, FCER2, HLA-A, RNASET2, TOM1, TNFSF14, LCK, FBXO44, FCGR1A,
VAMP8, ATP6V1A, LCP1, SERPINB12, TRIM39, FASLG, LAMA5, LILRA5, IFIT2, FBXW2, PADI2, KRT1, GBP4, UBE2D3, MEX3C, MAPK14, STAT1, UBA5, ANAPC11, SKP1, EDARADD, CXCL2, HNRNPA2B1, NCOR2, CALM1,
LYN, TNFRSF11A, MAP2K3, TRPM2, BCL2L1, TGFB1, RNF34, REG3G, IFI27, TLR1, KIF3A, PSTPIP1, TUBB4B, CD55, LAT, HCK, HVCN1, IL31, MAPK11, CENPS-CORT, IL36G, CD81, ROCK1, HPSE, TUBB8B,
IL15RA, SLC11A1, CSF2RA, PLAC8, STX4, TRIM38, RNF19A, MUCL1, UBE4A, DYNC1LI2, DEFB103A, LOC124904439, IFNB1, COMMD3, CD101, VCL, ISG20, LILRB2, PTPN2, UBE2G2, BTLA, PTPN6, TNFAIP3, CAMK2D, FBXO21,
PIK3CD, GHR, SEC24D, ELMO1, ASB18, HSPA1L, TCN1, CTSK, POLR2E, CAPZA2, TIRAP, ORMDL3, STOM, DEFB114, PSMA5, DYNLL2, TLR5, PIN1, ITGA4, ARIH1, CLEC5A, NAPRT, BTNL8, HLA-DQA2, CBLB,
FBXO6, FTH1, GDI2, CCL20, TIMP2, COL1A2, IFNA6, DCD, UBE2D2, KLRC1, IKBIP, EIF4G1, ASB17, CASP9, EPX, PRKG1, RPS6KA1, HLA-B, DSN1, AIM2, AIP, IL13RA2, DNASE1L1, NCKAP1L, EEF1A1,
HSP90B1, AP1S2, MAP3K1, PSMC2, TUBA4A, DEFB110, LILRA3, PIK3C3, F2, SPTAN1, KIF2A, ASB9, KRAS, IFI30, INPPL1, HBB, PSMB4, PSMB3, CD33, IL26, DUSP3, ERP44, PRSS3, ART1, HFE,
CD1D, AKT3, ASB1, VPS35L, HTN1, CAPN1, MUC7, NUP153, DEFB109B, CD28, BATF, PLPP4, CSF3, TUBA1C, SARM1, NOD1, PIANP, KIR3DL1, CHRNB4, HLA-E, PSMB6, PRKCE, TUBB8, KIF4B, UBA52,
IFNGR1, NUP35, RNF7, GBP3, POLR3K, STING1, DOK3, PSMD3, KLHL2, MYC, ORM1, TNFRSF4, MOSPD2, TRIM21, FBXL18, MAPK10, NUP54, EPPIN, MAPK3, ASB3, FBXL14, OAS1, AHSG, VAV3, PPP2R1B,
PLA2G2A, PSMA4, GRAP2, RNF115, EEF2, IL12RB2, PDPK1, PSMD14, PTPN11, NUP37, SOS1, SNRPA1, EBI3, C9, PAK2, SERPINB1, LY96, P2RX1, PRTN3, ARPC2, WASF3, HERC3, IFITM1, MTAP, PGLYRP1,
RNF217, LRRFIP1, STBD1, TARBP2, CAPZB, GAN, NCR3, FBXO11, RASGRP3, STUB1, IL33, ASB5, SCAMP1, STAT3, SOCS6, NPDC1, PRKCQ, SVIP, SOCS5, MIF, BTNL2, TASL, PSMC5, GOLGA7, PSMD13,
POLR2L, CYBA, FLNB, OSMR, CD96, CRTAM, ABCE1, SNAP25, SIRPA, UBE2E3, GHDC, CHI3L1, CISH, PAFAH1B2, TRIM56, DEFA4, POLR3F, ALAD, KLHL41, PTPN9, DET1, BPIFB1, POLR3E, STXBP2, IL11,
QSOX1, FBXL3, IL23A, CCL22, TYK2, EIF2S1, CLEC12A, STK11IP, NOD2, GBP6, IL3, IFNA4, DERA, DEFB106A, IRF2, SOX2, FBXL7, FAAP20, IFNA17, CD3E, IL17RA, MAPKAPK3, UBOX5, PTPRC, RASGRP2,
MALT1, SLPI, RAB27A, AREL1, RPS6KA3, HLA-F, PYGL, BPIFB6, WASF2, ITGB7, C3AR1, LAT2, CD68, HECTD1, LRG1, DEFB125, FRK, TUBB2A, WASF1, BTN3A2, CD226, RALA, LNPEP, IL6, ATP6V0B,
ARL8A, PTPRB, SEM1, TICAM1, LIMK1, RILP, SNAP23, DSP, ACP3, SQSTM1, ATP6V1B1, CLEC2D, MGAM, IL17RE, MYO9B, ISG15, CTSH, GAB3, NUP93, GSN, IL10RB, ATAD3B, TLR2, UBE2H, KBTBD7,
PIK3R2, KIF20A, DNAJC5, ATP6V1G1, IP6K2, MEF2A, TUBAL3, SLA2, SEC24B, PTPN12, IRS2, DNAJC13, TRIM34, KLHL20, IL23R, SIGLEC16, TOMM70, IRF1, C7, S100A7A, PSMA3, PIGR, NUP43, NUP214, JAML,
FAAP100, IFNA7, DEFB132, POLR3D, ATP6V0A2, DIAPH1, STAT2, PIK3R3, CAPZA1, TRPC1, STIM1, AP2S1, PML, PNP, FAAP24, CLEC4G, NEDD4, ATF1, NDC1, GSTA2, CEBPD, NUP188, CCR1, MMP25, BPIFA1,
TRIM36, IFITM2, EIF4G3, S100A1, FBXW10, GZMM, TSPAN14, CREG1, TUBA3C, NUP85, IL37, ASB13, BTN3A1, PTPN13, GSTO1, TRIM68, CSF2RB, NME2, COL2A1, UBE2W, ANXA2, RORC, ASB7, ITGB2, REG3A,
PLAUR, TLR4, KIR2DS2, PGM1, MUC13, IL36R, RAC2, MLST8, TXLNA, C4BPA, UBE2Q1, LYZ, FBXO27, NUP107, SLA, KLHL21, RANBP2, LBP, GBP1, MAPKAP1, RAET1E, KIR2DL3, CYSTM1, KIF11, IRAK4,
EDA2R, TNFSF11, CXCL8, NLRP3, ASB15, SIGLEC10, TRIB3, SERPINB3, TNFRSF11B, MRC2, UBE2J1, UBE2D1, C3, IFNA14, TNFRSF1B, PGM2, KBTBD6, ITK, CHGA, KLHL13, UBE2O, VHL, UBR4, PKM, HLA-DOB,
MAPK7, USP14, RAB5B, BTN3A3, PSMA6, IGF2R, FBXL15, KPNA3, DEFB129, ATP6AP2, CUL2, PPP2R5B, STK10, KIF23, YPEL5, MAOA, CD207, IKBKB, DUS2, SEC22B, TP53, PDZD11, CTSV, POU2F1, LAIR1,
MAPKAPK2, DTX4, RNF138, CCL19, PIK3CA, TRIM62, IL18, PSAP, UBE2L6, PRDX6, C1QB, CDC27, SFTPA2, PSMD11, CD70, NUP88, HLA-DRB1, IL10RA, F13A1, ORAI1, FLT3, TRIM46, CAPZA3, ASB14, OPRD1,
MICA, CTSO, NPEPPS, CD300A, IGH, KCMF1, FCER1A, WIPF1, RBBP6, NBEAL2, STX3, BTRC, COL17A1, IRAK1, NOS1, CHUK, HNRNPF, RAP2B, S100P, TNFSF4, DCTN1, ATP6V1B2, CD63, SUMO1, LMO7,
MTOR, SOCS2, CTSS, CENPX, KLHL3, HEXB, CST3, REL, DYNLL1, DEFB104A, SIGLEC14, DOCK2, SEC13, SLC27A2, TRIM41, CEACAM1, KIR2DL1, ACTG1, TUBB4A, LY86, ASB12, LRRC7, FZR1, HAVCR2, CALR,
AAAS, CLEC7A, TUBA1B, UBE2E2, HLA-DOA, TMT1A, TREML2, SAR1B, SIGLEC1, SIGLEC5, DEFA6, TREX1, PRKDC, FBXO22, TOLLIP, H3C8, CASP1, FABP5, KCNAB2, FBXL8, TRIM71, IL2RA, PSMD6, CDC23, CRLF2,
TREM1, DEFB123, CCL3, TPP2, OASL, CCL17, UBE2E1, PLD3, NDN, MX1, PTX3, FBXO31, HMOX1, TEC, KCTD6, CDA, KIFAP3, MID1, DEFB116, VAV2, SERPINA1, TRIM8, BCL10, HSP90AB1, IQGAP2,
CAT, STAT5B, ANXA1, PSMD8, SERPINB10, RIPK3, RETN, TNFSF9, ANAPC1, CANX, TNFAIP6, IL5, PELI3, NCR1, POLR3B, BST1, LIF, IRAK3, NIT2, FLNA, PPP2R5A, EDAR, DZIP3, SRC, IFIT5,
PPL, MEF2C, CCT8, IFNA5, RNASEL, CD93, IL18R1, LILRA6, TRIM48, RNASE3, TNFSF13, POLR3A, BIN2, FBXW7, DHX9, DEFB108B, PTAFR, PLCG2, FANCG, IL1A, ARSA, PPP2R1A, FBXO7, IFNA8, PSME2,
SH3GL2, NFKBIB, HERC4, ASB11, CALML5, ATP6V1F, ATP8B4, HLA-DPB1, TNFRSF6B, TXK, MMP3, RELA, NFATC3, ADA2, ZNRF2, CCL4, APOB, IFNA10, FBXO10, RAB31, MAP2K1, IFNG, HLA-DRA, CD79A, IL6ST,
KIR2DS4, PPBP, CLCF1, ADGRE5, RNASE7, CXADR, TAB2, CTSL, ATG14, ABL2, RAB14, SIGLEC9, IL36RN, CFHR1, FANCL, JAK3, BTN1A1, CPPED1, UBR1, IDH1, PDCD4, IL17RC, FCGR2B, CPB2, SOD1,
ADGRG3, VTN, TUBB6, IRF4

Gene list: Immune System
Link: https://reactome.org/PathwayBrowser/#/R-HSA-168256
